Organism: Canis lupus familiaris
Source: Gene Ontology annotations
Aspect: biological process
Evidence codes: IEA electronic annotation; ISS sequence or structural similarity

Genes annotated directly (3):
- AQP2 (aquaporin 2): involved in, IEA; ISS
- KCNJ2 (potassium inwardly rectifying channel subfamily J member 2): involved in, ISS
- TRPV1 (transient receptor potential cation channel subfamily V member 1): involved in, ISS

Genes annotated directly: involved in, IEA (32):
- ACACA (acetyl-CoA carboxylase alpha)
- ACACB (acetyl-CoA carboxylase beta)
- ACOT13 (acyl-CoA thioesterase 13)
- ALDH1A3 (aldehyde dehydrogenase 1 family member A3)
- ALDH9A1 (aldehyde dehydrogenase 9 family member A1)
- APPL2 (adaptor protein, phosphotyrosine interacting with PH domain and leucine zipper 2)
- AQP10 (aquaporin 10)
- B2M (beta-2-microglobulin)
- CRTC1 (CREB regulated transcription coactivator 1)
- CRTC2 (CREB regulated transcription coactivator 2)
- CRTC3 (CREB regulated transcription coactivator 3)
- EVL (Enah/Vasp-like)
- GLS (glutaminase)
- GNMT (glycine N-methyltransferase)
- GRIA3 (glutamate ionotropic receptor AMPA type subunit 3)
- HCN1 (hyperpolarization activated cyclic nucleotide gated potassium channel 1)
- HSD17B10 (hydroxysteroid 17-beta dehydrogenase 10)
- ICAM5 (intercellular adhesion molecule 5)
- MCOLN1 (mucolipin TRP cation channel 1)
- PKD2 (polycystin 2, transient receptor potential cation channel)
- PKD2L1 (polycystin 2 like 1, transient receptor potential cation channel)
- SAMHD1 (SAM and HD domain containing deoxynucleoside triphosphate triphosphohydrolase 1)
- SHMT1 (serine hydroxymethyltransferase 1)
- SHMT2 (serine hydroxymethyltransferase 2)
- SOD2 (superoxide dismutase 2)
- TDO2 (tryptophan 2,3-dioxygenase)
- TK1 (thymidine kinase 1)
- TRPA1 (transient receptor potential cation channel subfamily A member 1)
- TRPM2 (transient receptor potential cation channel subfamily M member 2)
- TRPM7 (transient receptor potential cation channel subfamily M member 7)
- USP16 (ubiquitin specific peptidase 16)
- VASP (vasodilator stimulated phosphoprotein)

GO term: protein homotetramerization
The formation of a protein homotetramer, a macromolecular structure consisting of four noncovalently associated identical subunits.
Identifier: GO:0051289
Synonyms: protein homotetramer assembly; protein homotetramer biosynthesis; protein homotetramer biosynthetic process; protein homotetramer formation
Parent terms: is a protein homooligomerization; is a protein tetramerization
